Gene list: mRNA cleavage (GO:0006379)
Species: Caenorhabditis elegans
Database: WormEnrichr library Coexpression Predicted GO Biological Process 2018
Set type: genes predicted for the term from their co-expression with genes already linked to it

Genes (200):
spr-5, tlk-1, let-765, nmy-2, rha-1, R06F6.8, snf-6, npp-6, scc-2, zyg-12, hsr-9, hira-1, npp-21, hcp-2, xrn-2, uba-2, ttc-7, lin-13, npp-9, glp-1, nurf-1, snrp-200, wee-1.3, cua-1, bmk-1,
wrn-1, athp-2, F26F2.7, T16G12.6, nos-3, tpp-2, apc-17, cyh-1, par-4, cul-3, cmtr-1, imb-2, spt-16, zyg-8, spd-1, him-1, kin-18, fcd-2, znfx-1, xpd-1, mtm-3, atl-1, mel-28, icp-1, mlst-8,
ect-2, ulp-2, trr-1, top-3B, pad-1, dhhc-8, math-33, tftc-1, hcp-4, vps-11, met-2, mrp-7, thoc-1, npp-8, sinh-1, prp-6, efa-6, ntl-3, scc-1, nhl-2, rod-1, isw-1, ubr-1, let-363, taf-6.2,
npp-3, set-16, him-17, eel-1, daf-2, tat-3, klp-18, spt-5, parg-1, ubr-5, ints-2, phkb-1, tim-1, nprt-1, lin-41, gcn-2, cye-1, K12D12.5, hecd-1, mus-101, mut-7, polq-1, lin-36, hcp-1, htp-3,
rpn-2, gld-1, F25G6.9, hrde-1, ubq-1, him-6, sftb-1, cdc-48.2, set-9, sdha-2, cls-2, egl-45, coh-4, sep-1, par-3, rga-3, taf-2, etc-1, drp-1, imb-3, alkb-8, ints-1, ntl-2.2, zyg-9, lem-2,
npp-10, aspm-1, mcd-1, rrf-3, arid-1, vbh-1, top-2, ssl-1, gld-4, mdt-17, emb-5, clk-2, xpo-1, gip-1, pigk-1, ran-2, rde-12, pold-1, rpn-1, ani-1, spd-5, msh-6, smc-4, luc-7L3, sec-31,
dna-2, unc-40, npp-7, prg-1, F30F8.10, vps-15, clh-6, lex-1, dhc-1, M04F3.5, wago-4, dog-1, cand-1, pole-1, cept-2, gpa-16, ced-3, tbcd-1, chc-1, xpf-1, rgr-1, Y57A10A.31, gex-3, scc-3, smgl-2,
depd-5, sqv-6, cdk-2, prp-8, gla-3, atm-1, rga-4, psme-4, klp-19, dpy-28, nra-1, ama-1, npp-15, F55F10.1, apc-1, mep-1, hsp-90, wve-1, phf-10, lin-5, cogc-1, npp-14, immt-2, rme-2, let-711
